Organism: Homo sapiens
Source: ChEA3 tissue library, upper GI
Content: genes co-expressed with the factor in samples of this tissue

Co-expressed genes (300):
TCAP, FXYD6-FXYD2, KCNJ13, OVOL1, UGT3A1, GTF3C2, RP11-471L13.3, SLC16A6, CXorf58, RP11-727A23.1, RP11-295P9.2, ANKRD20A5P, YES1P1, PRR13P2, DCP1B, AC073264.10, RP11-374M1.9, SPDYE1, H2BC7, SLC9B1, RBP4, CPEB2, HSPD1P11, HAS3, RP11-667M19.1,
PARGP1, ANO9, RP11-1319K7.1, RP11-195E2.2, RPSAP6, CC2D2B, AC005094.2, RPL37AP8, CHRNA6, HMGN1P38, CYP4F29P, LY6D, RPL21P104, SCNN1G, MX1, ALS2CL, BTN2A2, FAM157A, ENDOU, GABRP, LGALS9C, OAS1, OVOL2, FMO2, NDRG2,
RPL5P5, DIO2, ARHGEF19, TINCR, RP4-583P15.14, ALDH3B2, SEC16B, KCTD11, ZNF518A, PRSS22, MALL, RPS4XP15, HOMER2, LIME1, LMO7, ZSWIM8, MUC22, PAX9, GPR78, C12orf56, TPRG1, TBC1D3B, PCGF3, RNF185, SPINK7,
RNASE7, CLCA4, HMGCS1, FBXW10B, CTAGE8, RP11-250H24.2, OPLAH, RPL21P5, SUN3, SERINC5, RP11-419C5.2, ANKRD20A1, FXYD2, ANXA8L1, TMEM184A, SPTBN5, CSPG4P10, LGALS9B, C3orf80, TBCE, MT1X, CASP1P2, RP11-252I14.1, SCN5A, IL20RB,
OS9, OBSCN, RP11-274B21.2, MYH6, GOLGA2P10, ADPRHL1, TAB2, OVCA2, RP11-353N4.5, CSPG4P11, CALML3, CLCA3P, LINC00328-2P, PBX4, IMPA1, FDPSP7, ARK2N, CBR3, KRT18P34, GOLGA2P7, RP11-1280N14.3, H2AC8, HCG22, FAM25A, NUTM2B,
FAM25G, H2BC12L, CTC-250P20.2, CTD-2331H12.5, NFRKB, ACTG1P10, H3C15, H3C14, RP11-445P17.5, CYP4F35P, FAM25BP, PDZK1, CAPN3, MAL2, ABHD16A, DUXAP9, AF011889.5, PDPK2P, CTB-75G16.1, KRT37, RP11-23J9.7, PRR13P1, RP11-346J10.2, LDHAL6B, CSNK1G2,
RIOX1, HCG9P5, SYT14P1, RP11-50E11.2, TRIM17, KRT31, RP11-119D9.4, FAM25C, CCDC183, LRRC37A15P, PDXDC1, CSPG4P13, SNX18P26, CDRT15, MAFIP, FAM124B, AC068279.3, RP11-100G15.12, ST3GAL1P1, UHRF2P1, SIGLEC6, CCND2P1, KRT18P7, ZBTB45P1, CYP4F25P,
TRMT1, TRIOBP, SERTM2, TAOK1, GAPDHS, CD101, CTD-2575K13.6, SPDYE18, RP11-236F9.2, RBBP4P2, CPO, RP13-210D15.9, GUCY2C, AC004381.8, C1QTNF3-AMACR, H2BC18, GSTM1, SUGT1, OGFRL1, VENTXP6, AC096579.13, TRGV5, KRT8P46, AGAP13P, LDLRAP1,
OR5E1P, PKD1L3, RP11-55J15.2, PRSS51, LMOD1, DDIT4L, BEND3P3, EHD3, ZBTB32, SULT1A2, NUP210P3, PCBP2P1, LDC1P, RP11-403F21.4, CTD-2547E10.6, GPR141, RP11-170L3.4, CTD-2007N20.1, RP11-343C2.9, RP11-885B4.2, XXBAC-BPG181B23.6, OR2C3, ARHGEF25, OR5BA1P, TSSK1B,
RP11-551L14.8, GCSHP3, RAB27B, IGHGP, CLDN34, IGKV3OR2-268, FAM184B, CHRM1, KRT18P60, PCBP2, RPL23AP1, IL36RN, UBE2L2, RP11-495P10.10, TRGV2, ANKRD20A17P, RP5-1173I20.1, RP11-141C7.5, TRGV4, BMS1P3, BP-21264C1.1, H2BC12, RP11-184J23.2, ACTG1P3, KRTAP5-2,
CH17-478G19.2, RP11-403P17.5, BMS1P21, TUBA3D, EIF4BP2, OR1H1P, AC003958.1, KRT41P, NR2E3, TSSK2, AC018804.6, MED28P7, RP11-369J21.13, ENPP7P2, AC018755.18, ACSM5P1, FAM238A, STARD5, OR5BK1P, DPPA2P4, IGKJ4, IMPA1P1, ADAM21, GPR79P, RP4-631H13.6,
HMCN2, SIGLEC22P, RP11-392E22.5, RP11-84A14.6, OR7E28P, HAPSTR1, MRPS6P2, HNRNPA1P7, RAET1G, AC010547.9, CTTNBP2NL, AC027682.1, UBE2L4, AC073464.7, RP11-58C22.1, RP11-690I21.3, SGSM2, AQP2, IGKJ2, AC010642.2, SLC28A3, SAA4, PDZK1P1, NBPF5P, RP11-69H7.2

Transcription factor: NPAS2 (neuronal PAS domain protein 2)
